Organism: Homo sapiens
Source: Enrichr library GWAS Catalog 2025
Set type: genes mapped to variants associated with a trait
Resource: https://www.ebi.ac.uk/gwas

Genes (24):
AHR, LRMDA, LTK, FOXD2, COL4A4, NR3C2, FUT1, CCT2, PID1, KLF7, ADO, AGR3, NYAP2, FRG1, TRIB1, CYP1A1, CHD7, CPO, CPS1, CUBN, SPHKAP, CWC27, TRABD2B, SNX17

Gene set: URINARY ALBUMIN EXCRETION (NO HYPERTENSIVE MEDICATION)
